Disease: Diamond-Blackfan anemia 11
Species: Rattus norvegicus
Database: Alliance of Genome Resources disease annotations
Description: A Diamond-Blackfan anemia that has material basis in heterozygous mutation in the RPL26 gene on chromosome 17p13.1.
Identifier: DOID:0111892
Synonyms: DBA11; RPL26-related Diamond-Blackfan anemia
Parent terms: is a autosomal dominant disease; is a Diamond-Blackfan anemia
Evidence codes: IEA electronic annotation

Associated genes (2):
- Rpl26 (ribosomal protein L26): implicated via orthology, IEA based on RPL26 (Hsa)
- Rpl26-ps1 (ribosomal protein L26, pseudogene 1): implicated via orthology, IEA based on RPL26 (Hsa)
